Set: MERCAPTOPURINE
Species: Homo sapiens
Database: Harmonizome dataset DGIdb Drug Targets 2026
Description: A member of the class of purines that is 6,7-dihydro-1H-purine carrying a thione group at position 6. (Chemical Entities of Biological Interest Ontology, CHEBI_50667)
Link: https://dgidb.org/results?searchType=drug&searchTerms=MERCAPTOPURINE
Set type: drug
Association: protein-drug associations by data aggregation and curation
Measurement: association by data aggregation

Genes (53):
- MED4 (mediator complex subunit 4)
- CYP2A7 (cytochrome P450 family 2 subfamily A member 7)
- CNNM2 (cyclin and CBS domain divalent metal cation transport mediator 2)
- PPAT (phosphoribosyl pyrophosphate amidotransferase)
- NT5C2 (5'-nucleotidase, cytosolic II)
- SUCLA2 (succinate-CoA ligase ADP-forming subunit beta)
- NUDT15 (nudix hydrolase 15)
- PTPN2 (protein tyrosine phosphatase non-receptor type 2)
- GMPS (guanosine monophosphate synthase)
- PRPS1 (phosphoribosyl pyrophosphate synthetase 1)
- MSH3 (mutS homolog 3)
- SLC29A2 (solute carrier family 29 member 2)
- GNMT (glycine N-methyltransferase)
- HPRT1 (hypoxanthine phosphoribosyltransferase 1)
- GNAQ (G protein subunit alpha q)
- VCAM1 (vascular cell adhesion molecule 1)
- POLG (DNA polymerase gamma, catalytic subunit)
- IMPDH1 (inosine monophosphate dehydrogenase 1)
- SLC28A3 (solute carrier family 28 member 3)
- AOX1 (aldehyde oxidase 1)
- IGHMBP2 (immunoglobulin mu DNA binding protein 2)
- PNPLA3 (patatin like domain 3, 1-acylglycerol-3-phosphate O-acyltransferase)
- CPT1A (carnitine palmitoyltransferase 1A)
- SLC28A2 (solute carrier family 28 member 2)
- GATA3 (GATA binding protein 3)
- XRCC1 (X-ray repair cross complementing 1)
- TPMT (thiopurine S-methyltransferase)
- XDH (xanthine dehydrogenase)
- HLA-DQA1 (major histocompatibility complex, class II, DQ alpha 1)
- SLC22A1 (solute carrier family 22 member 1)
- FOLH1 (folate hydrolase 1)
- SLC29A1 (solute carrier family 29 member 1 (Augustine blood group))
- IL10 (interleukin 10)
- COMT (catechol-O-methyltransferase)
- UGT1A1 (UDP glucuronosyltransferase family 1 member A1)
- MTHFR (methylenetetrahydrofolate reductase)
- DHFR (dihydrofolate reductase)
- IL2RA (interleukin 2 receptor subunit alpha)
- HBB (hemoglobin subunit beta)
- HLA-DRB1 (major histocompatibility complex, class II, DR beta 1)
- BAZ2B (bromodomain adjacent to zinc finger domain 2B)
- IDH1 (isocitrate dehydrogenase (NADP(+)) 1)
- KDM4A (lysine demethylase 4A)
- TDP1 (tyrosyl-DNA phosphodiesterase 1)
- CYP2C9 (cytochrome P450 family 2 subfamily C member 9)
- CYP2C19 (cytochrome P450 family 2 subfamily C member 19)
- CYP1A2 (cytochrome P450 family 1 subfamily A member 2)
- KDM4E (lysine demethylase 4E)
- CYP2D6 (cytochrome P450 family 2 subfamily D member 6 (gene/pseudogene))
- ALDH1A1 (aldehyde dehydrogenase 1 family member A1)
- CYP3A4 (cytochrome P450 family 3 subfamily A member 4)
- TP53 (tumor protein p53)
- NFE2L2 (NFE2 like bZIP transcription factor 2)
